regulation of fatty acid beta-oxidation
Drosophila melanogaster, Gene Ontology annotations

Any process that modulates the frequency, rate or extent of fatty acid bbeta-oxidation.

Identifier: GO:0031998
Parent terms: is a regulation of fatty acid oxidation; is a regulation of lipid catabolic process
Regulates: regulates fatty acid beta-oxidation
Aspect: biological process
Evidence codes: IBA biological aspect of ancestor; IEA electronic annotation

Genes annotated directly (1):
- CG3589 (uncharacterized protein): involved in, IBA; IEA
